# muscle cell of abdominal 3 ventral oblique muscle 3

Organism: Drosophila melanogaster
Source: FlyBase phenotype annotations (phenotypic class, or the anatomical structure affected)

Any muscle cell (FBbt:00005074) that is part of some abdominal 3 ventral oblique muscle 3 (FBbt:00058564).

Genes whose perturbation gives this phenotype (1):
- insc (inscuteable): insc<3> PMID:7615665

Identifier: FBbt:00000749
Synonyms: A3 VO3 cell
Parent terms: is a muscle cell of A1-7 ventral oblique muscle 3; is a abdominal 3 ventral oblique muscle cell; part of abdominal 3 ventral oblique muscle 3
